# Roussy-Levy Syndrome (disorder)

Organism: Homo sapiens
Source: DisGeNET, curated associations
Class: Disease or Syndrome

Associated genes (8):
- MPZ (myelin protein zero): score 0.90; CTD, GENOMICS_ENGLAND, ORPHANET, UNIPROT; 1 papers
- PMP22 (peripheral myelin protein 22): score 0.80; CTD, GENOMICS_ENGLAND, ORPHANET; 5 papers
- FIG4 (FIG4 phosphoinositide 5-phosphatase): score 0.50; CTD; 1 papers
- LRSAM1 (leucine rich repeat and sterile alpha motif containing 1): score 0.50; CTD; 1 papers
- HOXD10 (homeobox D10): score 0.30; CTD; 1 papers
- MORC2 (MORC family CW-type zinc finger 2): score 0.30; CTD; 1 papers
- TRPV4 (transient receptor potential cation channel subfamily V member 4): score 0.30; CTD; 1 papers
- SLC25A46 (solute carrier family 25 member 46): score 0.30; CTD; 1 papers

UMLS: C0205713
